Organism: Homo sapiens
Source: Enrichr library PFOCR Pathways 2023
Set type: genes read from a pathway figure of a published paper
Resource: https://pfocr.wikipathways.org/

Genes (28):
TRF CP CAT IL6 FGB APCS CRP APOH PLG NACA HRG SERPINE1 AGT HAMP AHSG GRP TTR TH TF CFB AMBP CS FN1 APOM LBR
GAA HP FGA

Set: PMC6530346 F5
Study: PMC6530346
